Organism: Homo sapiens
Source: DisGeNET, all sources
Class: Disease or Syndrome

Score 0.1 to 0.3 (2):
ARAP1, LINC01847

Score below 0.1, mostly text-mined (63):
RN7SL263P HLA-DRB1 RHD ABO HLA-DQB1 CLCN7 ITGA2B ITGB3 KEL RHCE HPSE HOPX CD40 CXCL8 TNF CD177 RBM45 ADRA1D AR ATP2A2 DDR1 MS4A1 CD86 CD40LG CTLA4
FCGR3A FCGR3B FLNB G6PD HLA-C HLA-DOA HLA-DQA1 HLA-DRB3 HLA-G IFNA1 IFNA13 IFNAR1 IL1B IL6 CXCL10 ITGA2 CXCL9 NR3C2 MME MMUT TRIM21 STAT4 TAP1 TAP2 TNFRSF4
USO1 PER2 TANK NXF1 TNFSF13B MALT1 SEC14L2 POU2F3 KRT20 KIDINS220 MAVS RMDN2 SMIM1

Disease: Alloimmunisation
UMLS: C0948201
